Organism: Homo sapiens
Source: Enrichr library GWAS Catalog 2025
Set type: genes mapped to variants associated with a trait
Resource: https://www.ebi.ac.uk/gwas

Genes (16):
- APOC1 (apolipoprotein C1)
- APOC2 (apolipoprotein C2)
- APOC4 (apolipoprotein C4)
- APOE (apolipoprotein E)
- BCAM (basal cell adhesion molecule (Lutheran blood group))
- CLPTM1 (CLPTM1 regulator of GABA type A receptor forward trafficking)
- DEFB128 (defensin beta 128)
- DEFB129 (defensin beta 129)
- DEFB132 (defensin beta 132)
- NECTIN2 (nectin cell adhesion molecule 2)
- NRSN2 (neurensin 2)
- RELB (RELB proto-oncogene, NF-kB subunit)
- SOX12 (SRY-box transcription factor 12)
- TOMM40 (translocase of outer mitochondrial membrane 40)
- TRIB3 (tribbles pseudokinase 3)
- ZCCHC3 (zinc finger CCHC-type containing 3)

Gene list: LOGICAL MEMORY (IMMEDIATE RECALL)
